# regulation of nitric oxide mediated signal transduction (GO:0010749)

Organism: Mus musculus
Source: miEAA, GO Annotations indirect mature

microRNAs (22):
mmu-miR-17-3p mmu-miR-381-3p mmu-miR-466f-3p mmu-miR-340-5p mmu-miR-362-3p mmu-miR-15a-5p mmu-miR-1251-5p mmu-miR-93-5p mmu-miR-297a-5p mmu-miR-499-5p mmu-miR-106a-5p mmu-miR-539-3p mmu-miR-466i-3p mmu-miR-17-5p mmu-miR-16-5p mmu-miR-20a-5p mmu-miR-329-3p mmu-miR-126a-3p mmu-miR-150-5p mmu-miR-20b-5p mmu-miR-146a-5p mmu-miR-29b-3p
